# Bulging epiphyses

Organism: Homo sapiens
Source: Human Phenotype Ontology gene annotations

A morphological abnormality of epiphyses whereby they are abnormally outwardly curving (protuberant).

Genes with this phenotype in their diseases (5):
- SLC34A3 (solute carrier family 34 member 3): hereditary hypophosphatemic rickets with hypercalciuria (OMIM:241530)
- CYP27B1 (cytochrome P450 family 27 subfamily B member 1): vitamin D-dependent rickets, type 1A (OMIM:264700)
- CYP2R1 (cytochrome P450 family 2 subfamily R member 1): vitamin D hydroxylation-deficient rickets, type 1B (OMIM:600081)
- CLCN5 (Cl-/H+ antiporter 5): X-linked recessive hypophosphatemic rickets (OMIM:300554); Dent disease type 1 (OMIM:300009)
- VDR (vitamin D receptor): vitamin D-dependent rickets, type 2A (OMIM:277440)

Identifier: HP:0003013
Synonyms: Bulging end part of bone
Parent terms: is a Enlarged epiphyses
